microRNA set: mir-3688
Organism: Homo sapiens
Source: miEAA, miRBase Family precursor

microRNAs (2):
- hsa-mir-3688-1
- hsa-mir-3688-2
